# ZSCAN2 human tf ARCHS4 coexpression

Organism: Homo sapiens
Source: Enrichr library ARCHS4 TFs Coexp
Set type: genes whose expression correlates most with the named gene across public RNA-seq samples
Resource: http://amp.pharm.mssm.edu/archs4

Genes (299):
AASS, ABHD12B, AC010886.2, AC013474.4, AC016712.1, AC110926.4, AC156455.2, ACOXL, ADCY9, ADGRD2, AL049794.1, AL353898.1, AL365202.1, AMD1P4, ANKRD18CP, ANKRD27, AP005901.1, AP006285.1, AP006285.2, AP4S1, ASB11, ASB18, ATP6V0A2, BCLAF3, BEND3P3,
BNC1, BRD3, BTF3L4, C12orf43, C12orf76, C1orf146, C1orf167, C1orf52, C2orf81, C2orf92, C3orf62, CA5A, CABP4, CASP16P, CBFA2T2, CCAR1, CCDC157, CCN6, CCNB3P1, CCNL1, CD200, CDKAL1, CFAP92, CFAP97D1, CHRNA7,
CHRNB4, CNOT2, COG8, COLEC11, COX18, CRIPTO, CRIPTO3, CRX, CSPG4P10, CTC-281F24.3, CTD-2521M24.4, CXADR, CYP27B1, DDX25, DEPDC4, DGKE, DHODH, DNMT3A, DPPA4, DZANK1, EPHA10, F2RL3, FAM124A, FAM149A, FAM153B,
FAM221A, FAM3A, FBXO22, FBXO48, FBXW12, FDPSP3, FGD4, FLJ42102, GEMIN6, GLB1L3, GNB1L, GNL3, GNPTAB, GPR15LG, GRK4, GTF2IP7, GUSBP3, GYG2P1, H2BC26, H2BC6, HAUS1, HCAR1, HDAC2, HMGB1P8, HSD11B1L,
HUNK, HYKK, IFT81, IHO1, IPO5P1, IZUMO2, KCNG4, KIR3DX1, KIRREL3, KLHL35, KLHL7, KMT5C, L1TD1, LA16C-431H6.6, LCTL, LDHBP1, LINC02210, LINC03042, LRMDA, LRRC36, LRRC37A7P, LRRC49, LRRC74B, LRRC74BNL, LYRM4,
MAS1, MCOLN1, MDS2, METTL22, METTL2B, MORN3, MPLKIP, MRPS17P1, MTFMT, MTND1P10, MTND2P23, N4BP2, NANOG, NANOGP1, NARF, NDST4, NLN, NOP56, NPFFR1, NR6A1, NUDT14, NUGGC, OLA1P2, OLA1P3, ONECUT3,
OR13I1P, OR7D2, OVCH1, P2RX5-TAX1BP3, PAFAH1B2, PCDH11Y, PCDHA10, PCDHA9, PCDHB13, PDCD6IPP2, PDE4C, PEX13, PGBD4, PHC1, PIP5KL1, PKD1L2, POLR1G, PPP1R9A, PRR19, PTGES3L, RBM24, RBM7, REM2, RIC3, RIPPLY3,
RNFT2, RP1-145M24.1, RP11-1016B18.1, RP11-111M22.2, RP11-115A14.1, RP11-169L17.3, RP11-217O12.1, RP11-231P20.2, RP11-266I3.1, RP11-270M14.1, RP11-2I17.1, RP11-307A17.2, RP11-467N20.7, RP11-52B19.10, RP11-566K19.12, RP11-570L14.1, RP11-586D19.1, RP11-597D13.7, RP11-606P2.1, RP11-613F7.1, RP11-624J6.2, RP11-685B14.3, RP11-701H24.9, RP11-74M13.4, RP11-809N15.3,
RP13-198D9.4, RP3-449O17.1, RP5-1000K24.2, RP5-1198O20.5, RPL4P1, SALL4, SERF1B, SINHCAF, SLC1A6, SLC25A52, SLC30A2, SLC38A6, SLC9A4, SLCO5A1, SLIRP-OT1, SNHG32, SNRPN, SPATA21, SPMIP5, SSBP2, SWSAP1, TAF8, TBR1, TERF1, TLCD2,
TLCD3B, TLL2, TMC7, TMEM105, TMEM106A, TMEM17, TMEM170A, TMEM192, TMEM213, TMEM266, TMPRSS11BNL, TMPRSS3, TPTE2P2, TRIM73, TRMT10B, TRMT44, TSSC2, TTC39C, TTC9C, TUBA1A, TUBA3E, TUBB2B, TUBBP2, TXNDC16, UBAP2,
UQCRHL, USHBP1, USP44, VASH2, WFDC11, XKR9, YWHAQP5, ZBTB8B, ZFP42, ZFR2, ZGRF1, ZMYM2, ZNF100, ZNF101, ZNF141, ZNF250, ZNF253, ZNF264, ZNF273, ZNF283, ZNF304, ZNF382, ZNF397, ZNF426, ZNF43,
ZNF486, ZNF532, ZNF546, ZNF620, ZNF626, ZNF665, ZNF674, ZNF681, ZNF70, ZNF713, ZNF714, ZNF716, ZNF724, ZNF738, ZNF75A, ZNF793, ZNF8, ZNF813, ZNF814, ZNF829, ZNF850, ZNF891, ZNF969P, ZNF99
